GO term: mitochondrial respiratory chain complex III assembly
Species: Xenopus tropicalis
Database: Gene Ontology annotations
Description: The aggregation, arrangement and bonding together of a set of components to form the cytochrome bc(1) complex (also known as ubiquinol-cytochrome c reductase), in the mitochondrial inner membrane.
Identifier: GO:0034551
Synonyms: mitochondrial cytochrome bc(1) complex assembly
Parent terms: is a respiratory chain complex III assembly; is a mitochondrial respiratory chain complex assembly
Aspect: biological process
Evidence codes: IBA biological aspect of ancestor; IEA electronic annotation; ISS sequence or structural similarity

Genes annotated directly (8):
- uqcc3 (ubiquinol-cytochrome c reductase complex assembly factor 3): acts upstream of or within, IEA
- bcs1l (BCS1 homolog, ubiquinol-cytochrome c reductase complex chaperone): acts upstream of or within, IEA | involved in, IBA
- lyrm7 (LYR motif containing 7): acts upstream of or within, IEA | involved in, IBA
- ttc19 (tetratricopeptide repeat domain 19): acts upstream of or within, IEA | involved in, IBA
- uqcc2 (ubiquinol-cytochrome c reductase complex assembly factor 2): acts upstream of or within, ISS | involved in, IBA
- uqcc6 (ubiquinol-cytochrome c reductase complex assembly factor 6): acts upstream of or within, IEA
- uqcc1 (ubiquinol-cytochrome c reductase complex assembly factor 1): involved in, IBA
- uqcc4 (ubiquinol-cytochrome c reductase complex assembly factor 4): acts upstream of or within, ISS
